igh3
Homo sapiens, Harmonizome dataset GeneRIF Biological Term Annotations

Set type: biological term
Association: gene-biological term associations from literature-supported statements describing functions of genes
Measurement: association by literature curation

Genes (11):
- TGFBI (transforming growth factor beta induced)
- IVL (involucrin)
- PCOLCE (procollagen C-endopeptidase enhancer)
- ITGA3 (integrin subunit alpha 3)
- COL6A1 (collagen type VI alpha 1 chain)
- CRTAC1 (cartilage acidic protein 1)
- TGFBR3 (transforming growth factor beta receptor 3)
- BGN (biglycan)
- TGM1 (transglutaminase 1)
- DCN (decorin)
- ITGB1 (integrin subunit beta 1)
